Organism: Homo sapiens
Source: Probes & Drugs

Targets (5):
- FFP: biochemical pActivity 4.1
- RAD51 (RAD51 recombinase): biochemical pActivity 4.91
- DNAB: biochemical pActivity 5.27
- PTPN11 (protein tyrosine phosphatase non-receptor type 11): biochemical pActivity 4.95
- RORC (RAR related orphan receptor C): biochemical pActivity 4.7

Compound: PD226294
